Organism: Candida albicans SC5314
Source: Gene Ontology annotations
Aspect: biological process
Evidence codes: IBA biological aspect of ancestor; IEA electronic annotation

Genes annotated directly (1):
- ARC35 (Arc35p): involved in, IBA

Genes annotated directly: acts upstream of or within, IEA (5):
- CAALFM_CR01180WA (uncharacterized protein)
- SAC6 (fimbrin)
- TPM2 (tropomyosin)
- PFY1 (profilin)
- CAALFM_C401950WA (F-actin-capping protein subunit beta)

Further genes annotated to more specific terms (6):
AKL1, CAALFM_CR00600CA, MYO5, PRK1, SLA1, WAL1

GO term: actin cortical patch organization
A process that is carried out at the cellular level and results in the assembly, arrangement of constituent parts, or disassembly of an actin cortical patch, a discrete actin-containing structure found at the plasma membrane in cells, at sites of endocytosis.
Identifier: GO:0044396
Synonyms: actin cortical patch organisation
Parent terms: is a cellular component organization; part of cortical actin cytoskeleton organization
Child terms with annotated genes: actin cortical patch assembly (6)
